# GO0045742 positive regulation of epidermal growth factor receptor signaling pathway

Organism: Homo sapiens
Source: miEAA, miRWalk GO mature

microRNAs (11):
hsa-miR-1224-5p, hsa-miR-125a-3p, hsa-miR-155-5p, hsa-miR-186-5p, hsa-miR-1914-5p, hsa-miR-21-5p, hsa-miR-26b-5p, hsa-miR-335-5p, hsa-miR-34a-5p, hsa-miR-615-3p, hsa-miR-93-3p
